# Dermal Sheath cell, Skin

Organism: Mus musculus
Source: CellMarker 2.0
Tissue: Skin
Condition: normal

Marker genes (2):
- Acan (aggrecan): experiment (PMID 32990218)
- Acta2 (actin alpha 2, smooth muscle, aorta): experiment (PMID 32990218)

Cell Ontology: CL:0000618
Papers: Lef19 expression in fibroblasts maintains developmental potential in adult skin to regenerate wounds. eLife 2020 (PMID 32990218)
